Organism: Homo sapiens
Source: Harmonizome dataset GO Biological Process Annotations 2015
Set type: biological process

Genes (161):
ACIN1, ADAR, ADD1, ALAS2, ATP5IF1, BATF, BATF2, BATF3, BMP4, CAMK4, CASP3, CASP8, CASP9, CBFA2T3, CBFB, CCL19, CCR7, CD86, CDC42, CDKN1C, CDKN2B, CEBPA, CEBPE, CEBPG, CHUK,
CIB1, CLEC1B, CLEC5A, CSF1, CSF1R, CSF2, CSF3, CTNNB1, DAB2, DCSTAMP, DHRS2, DNASE2, DYRK3, EFNA2, EFNA4, EPAS1, EPHA2, ETV2, EXOC6, F2RL1, FARP2, FECH, FLVCR1, FOXP1, GAB2,
GAB3, GATA1, GATA3, GLO1, GPC3, HHEX, HIPK2, HOXB7, ID2, IFI16, IKZF1, IL11, IL17C, IL25, IL31RA, INHA, INHBA, IREB2, IRF4, IRF8, JAGN1, JAK2, JAK3, JUN, JUNB,
KAT6A, KAT8, KDM1A, KIT, KLF1, KMT2E, L3MBTL3, LEF1, LTBR, LYN, MAPK14, MB, MED1, MEF2C, MFAP2, MITF, MMP9, MPIG6B, MT1G, MYH9, NBEAL2, NCOA6, NCOR1, NFATC1, NFE2L1,
NKAP, NKX2-3, NOTCH2, OCSTAMP, OSTM1, PARP1, PDE1B, PIK3CD, PIR, PKNOX1, PML, PPARG, PRDX3, PRKX, PRTN3, PSEN1, PSEN2, PTPN11, PTPN2, PTPN6, RASGRP4, RB1, RBPJ, RCOR1, RELB,
RPS14, RPS19, SFXN1, SLC25A38, SMAD5, SMARCA4, SNRK, SNX10, SP1, SP3, SPI1, SRF, TAL1, TCEA1, TESC, TET2, TFRC, TGFB1, TGFBR2, TGFBR3, THOC5, THPO, THRA, TIRAP, TNF,
TNFRSF11A, TNFSF11, TNFSF9, TRAF6, TRIM10, UBD, VEGFA, VPS33A, ZBTB16, ZFPM1, ZNF385A

Set: myeloid cell differentiation
The process in which a relatively unspecialized myeloid precursor cell acquires the specialized features of any cell of the myeloid leukocyte, megakaryocyte, thrombocyte, or erythrocyte lineages. (Gene Ontology, GO_0030099)
Link: http://amigo.geneontology.org/amigo/term/GO:0030099
